Organism: Homo sapiens
Source: GeneSigDB
Tissue: Breast
Study organism: Human
Platform: affy_U133A
Source paper: PMID 17947471, Table11

Genes (47):
- ADGRG1 (adhesion G protein-coupled receptor G1)
- ARNT (aryl hydrocarbon receptor nuclear translocator)
- ATP6V0C (ATPase H+ transporting V0 subunit c)
- BAG6 (BAG cochaperone 6)
- BCAP31 (B cell receptor associated protein 31)
- BCL2 (BCL2 apoptosis regulator)
- CALML5 (calmodulin like 5)
- CARS2 (cysteinyl-tRNA synthetase 2, mitochondrial)
- CELSR2 (cadherin EGF LAG seven-pass G-type receptor 2)
- CNPPD1 (cyclin Pas1/PHO80 domain containing 1)
- DBNDD2 (dysbindin domain containing 2)
- DNALI1 (dynein axonemal light intermediate chain 1)
- DOK1 (docking protein 1)
- ELOVL2 (ELOVL fatty acid elongase 2)
- ERBB2 (erb-b2 receptor tyrosine kinase 2)
- ESR1 (estrogen receptor 1)
- FADS1 (fatty acid desaturase 1)
- GAMT (guanidinoacetate N-methyltransferase)
- GASK1B (golgi associated kinase 1B)
- GRB7 (growth factor receptor bound protein 7)
- HLA-B (major histocompatibility complex, class I, B)
- IFI27 (interferon alpha inducible protein 27)
- IGF1R (insulin like growth factor 1 receptor)
- IL6ST (interleukin 6 cytokine family signal transducer)
- IRS1 (insulin receptor substrate 1)
- KRT7 (keratin 7)
- MAPT (microtubule associated protein tau)
- NPY1R (neuropeptide Y receptor Y1)
- OFD1 (OFD1 centriole and centriolar satellite protein)
- OSBPL1A (oxysterol binding protein like 1A)
- PAX4 (paired box 4)
- PGAP3 (post-GPI attachment to proteins phospholipase 3)
- PGGHG (protein-glucosylgalactosylhydroxylysine glucosidase)
- PITPNC1 (phosphatidylinositol transfer protein cytoplasmic 1)
- RASGRP1 (RAS guanyl releasing protein 1)
- RP1-263J7.1
- RPL19 (ribosomal protein L19)
- RPN1 (ribophorin I)
- RSRP1 (arginine and serine rich protein 1)
- SAV1 (salvador family WW domain containing protein 1)
- SCUBE2 (signal peptide, CUB domain and EGF like domain containing 2)
- SGK3 (serum/glucocorticoid regulated kinase family member 3)
- STC2 (stanniocalcin 2)
- SUB1 (SUB1 regulator of transcription)
- TFRC (transferrin receptor)
- TMCO1 (transmembrane and coiled-coil domains 1)
- UTP25 (UTP25 small subunit processome component)

Signature: Breast_Pusztai07_49genes
Table 1. Top 49 probe sets sorted by frequency of how often they are ranked as no. 1 in 50 000 iterations NOTE
